# PRE8

Organism: Saccharomyces cerevisiae
Source: YeastEnrichr library PPI Hubs BioGRID 2018
Set type: interaction partners of the named gene

Genes (55):
BLM10, CLA4, COQ9, DHH1, ECM29, EST1, EST3, FUB1, GDS1, HEK2, INO80, IRC25, MLP2, MOT2, NAB2, NUP49, PBA1, POC4, PPH22, PRE1, PRE10, PRE2, PRE3, PRE4, PRE5,
PRE6, PRE7, PRE9, PSE1, PUP1, PUP2, PUP3, RPC82, RPN1, RPN10, RPN11, RPN12, RPN5, RPN6, RPN8, RPT1, RPT3, RPT5, RVB1, RVB2, SCL1, SIC1, SPB4, SSB2, TIF4631,
TOM1, UBC, UMP1, VAC14, VPS13
